Set: intrinsic apoptotic signaling pathway (GO:0097193)
Species: Caenorhabditis elegans
Database: WormEnrichr library GO Biological Process AutoRIF Predicted zscore
Set type: genes predicted for the term from their co-expression with genes already linked to it

Genes (200):
T24B8.3, R04F11.2, dib-1, C27F2.4, Y69A2AR.28, Y4C6B.1, rbm-22, C16C10.4, rer-1, cdc-73, eas-1, F27D9.4, arx-6, gnrr-2, C02B10.4, T07A9.15, sec-61.G, rnp-4, rpb-5, K04B12.2, C36B1.14, ZK856.11, pfd-1, D2089.8, ZK632.10,
mdt-18, rsp-2, vhl-1, glb-26, htz-1, atp-3, ostf-4, rpb-7, F30A10.9, mag-1, dlc-1, lido-9, cox-5B, lsm-1, arf-1, W04H10.5, ndua-13, vps-28, idha-1, tmed-4, flwr-1, W02B3.3, ergi-3, bir-1, K04G2.4,
dpy-30, plp-1, snr-3, his-72, asg-1, F49C12.11, C25A1.15, fkb-1, spcs-2, rpl-41.1, mig-2, snr-7, emc-6, fkb-2, atz-1, rsp-6, arx-7, Y82E9BR.3, T28D9.1, inx-2, F29B9.11, atp-5, Y57E12AL.6, C41D11.9, fdx-2,
wrb-1, hel-1, C06E1.1, C28H8.2, Y48A6B.3, rpb-12, fndc-1, sftb-6, ZK512.4, F13G3.10, lbp-4, lsm-3, cap-2, pph-6, orc-2, hmg-1.2, spcs-1, snr-4, tmem-258, Y54E10BL.3, sam-4, F52A8.1, WBGene00018086, zipt-9, F54E7.9,
rpb-10, cox-7C, F25H2.4, ZK418.5, lnp-1, F54D5.5, cox-14, nap-1, ned-8, phip-1, emg-1, Y57A10A.29, mdt-10, sel-9, elb-1, cfim-1, Y39A1A.3, dyrb-1, D1046.16, C33A12.3, snr-6, lsm-6, ZK484.3, ndua-1, rnp-2,
ubc-16, T23F2.5, sucl-1, arv-1, F09E5.11, apc-11, F52D10.2, snrp-3, nhj-1, B0393.8, F45H10.2, cks-1, tsr-2, lgg-1, pfd-4, saps-1, cTel55X.1, atp-4, ash-2, rmif-2, Y71H2AM.6, F13H10.8, taf-10, wdr-46, pno-1,
snr-1, Y60A3A.19, cox-6B, ced-10, rpb-8, ufc-1, selt-1.1, garr-1, snfc-5, baf-1, W09G3.8, C05C8.5, Y26D4A.15, E02D9.1, EEED8.15, copz-1, cox-5A, hsb-1, cox-6A, VB0393L.2, F22B5.10, K09F5.4, M142.8, ztf-13, elof-1,
dad-1, tost-1, D1046.18, rsp-4, rpb-6, F26D11.1, pfd-2, ndua-8, idhg-1, snr-2, snr-5, lsy-22, wac-1.2, snu-13, C08B11.9, cap-1, rbx-1, Y49F6C.2, trx-2, erh-2, F31E3.6, F41E6.5, rnp-3, kin-10, ubl-5
